Eustoma russellianum: curated Gene Ontology annotations
Source: UniProt-GOA
Evidence codes: ISS sequence or structural similarity

protein O-acetylglucosaminyltransferase activity (molecular function, GO:0097363)
- SPY (Probable UDP-N-acetylglucosamine--peptide N-acetylglucosaminyltransferase SPINDLY): enables, ISS
